Gene list: NINJ2-AS1
Species: Homo sapiens
Database: Enrichr library lncHUB lncRNA Co-Expression
Set type: genes whose expression correlates most with the named gene across public RNA-seq samples
Resource: https://amp.pharm.mssm.edu/lnchub/

Genes (100):
- SMAD6 (SMAD family member 6)
- ZNF563 (zinc finger protein 563)
- ECHDC2 (enoyl-CoA hydratase domain containing 2)
- ST3GAL1 (ST3 beta-galactoside alpha-2,3-sialyltransferase 1)
- SULT1A2 (sulfotransferase family 1A member 2)
- CD302 (CD302 molecule)
- CTF1 (cardiotrophin 1)
- PPCS (phosphopantothenoylcysteine synthetase)
- NKX2-1 (NK2 homeobox 1)
- HYAL1 (hyaluronidase 1)
- CCDC28A (coiled-coil domain containing 28A)
- SIRT5 (sirtuin 5)
- LEKR1 (leucine, glutamate and lysine rich 1)
- ABHD14B (abhydrolase domain containing 14B)
- ACOT4 (acyl-CoA thioesterase 4)
- CAT (catalase)
- C1orf210 (chromosome 1 open reading frame 210)
- ERP27 (endoplasmic reticulum protein 27)
- NHLRC1 (NHL repeat containing E3 ubiquitin protein ligase 1)
- GGA2 (golgi associated, gamma adaptin ear containing, ARF binding protein 2)
- SDC4 (syndecan 4)
- HEBP1 (heme binding protein 1)
- PON3 (paraoxonase 3)
- CDC50B (cell division cycle 50 P4-ATPase accessory subunit B)
- ISCA2 (iron-sulfur cluster assembly 2)
- MGST1 (microsomal glutathione S-transferase 1)
- NUPR2 (nuclear protein 2, transcriptional regulator)
- METTL23 (methyltransferase 23, arginine)
- CISH (cytokine inducible SH2 containing protein)
- SCNN1A (sodium channel epithelial 1 subunit alpha)
- RILP (Rab interacting lysosomal protein)
- SUMF1 (sulfatase modifying factor 1)
- ATP6V1B1 (ATPase H+ transporting V1 subunit B1)
- TMEM14B (transmembrane protein 14B)
- TSTD1 (thiosulfate sulfurtransferase like domain containing 1)
- TXNDC11 (thioredoxin domain containing 11)
- TAPBPL (TAP binding protein like)
- TMEM125 (transmembrane protein 125)
- FSCN2 (fascin actin-bundling protein 2, retinal)
- ILDR1 (immunoglobulin like domain containing receptor 1)
- RAB43 (RAB43, member RAS oncogene family)
- HDDC3 (HD domain containing 3)
- WDSUB1 (WD repeat, sterile alpha motif and U-box domain containing 1)
- GLOD5 (glyoxalase domain containing 5)
- ACOX2 (acyl-CoA oxidase 2)
- KLHDC2 (kelch domain containing 2)
- SFTA3 (surfactant associated 3)
- CCNDBP1 (cyclin D1 binding protein 1)
- DNAJC30 (DnaJ heat shock protein family (Hsp40) member C30)
- MAT2B (methionine adenosyltransferase 2 non-catalytic beta subunit)
- INPP5J (inositol polyphosphate-5-phosphatase J)
- FTCDNL1 (formiminotransferase cyclodeaminase N-terminal like)
- KLRF1 (killer cell lectin like receptor F1)
- PHYH (phytanoyl-CoA 2-hydroxylase)
- ACSS3 (acyl-CoA synthetase short chain family member 3)
- PIGV (phosphatidylinositol glycan anchor biosynthesis class V)
- SNTB1 (syntrophin beta 1)
- ZNF747 (zinc finger protein 747)
- ATRAID (all-trans retinoic acid induced differentiation factor)
- SVOPL (SVOP like)
- LRMDA (leucine rich melanocyte differentiation associated)
- TMEM243 (transmembrane protein 243)
- ZMYND12 (zinc finger MYND-type containing 12)
- RORC (RAR related orphan receptor C)
- EBAG9 (estrogen receptor binding site associated antigen 9)
- SDHD (succinate dehydrogenase complex subunit D)
- PIGP (phosphatidylinositol glycan anchor biosynthesis class P)
- PNPLA4 (patatin like domain 4, phospholipase and triacylglycerol lipase)
- TMEM179B (transmembrane protein 179B)
- PRKCD (protein kinase C delta)
- SULT1A1 (sulfotransferase family 1A member 1)
- MFSD6L (major facilitator superfamily domain containing 6 like)
- MR1 (major histocompatibility complex, class I-related)
- CIAO2A (cytosolic iron-sulfur assembly component 2A)
- CPQ (carboxypeptidase Q)
- ECHDC3 (enoyl-CoA hydratase domain containing 3)
- SMIM1 (small integral membrane protein 1 (Vel blood group))
- AGER (advanced glycosylation end-product specific receptor)
- KATNAL2 (katanin catalytic subunit A1 like 2)
- ZC2HC1C (zinc finger C2HC-type containing 1C)
- EMG1 (EMG1 N1-specific pseudouridine methyltransferase)
- NINJ2 (ninjurin 2)
- HMGCL (3-hydroxy-3-methylglutaryl-CoA lyase)
- DHRS12 (dehydrogenase/reductase 12)
- FAH (fumarylacetoacetate hydrolase)
- CMTM8 (CKLF like MARVEL transmembrane domain containing 8)
- NSUN7 (NOP2/Sun RNA methyltransferase family member 7)
- PRSS45P (serine protease 45, pseudogene)
- SLC16A11 (solute carrier family 16 member 11)
- SDC2 (syndecan 2)
- HSD17B8 (hydroxysteroid 17-beta dehydrogenase 8)
- THNSL2 (threonine synthase like 2)
- HHEX (hematopoietically expressed homeobox)
- ABCC6 (ATP binding cassette subfamily C member 6)
- DCP1B (decapping mRNA 1B)
- ACOT2 (acyl-CoA thioesterase 2)
- MPP7 (MAGUK p55 scaffold protein 7)
- C16orf89 (chromosome 16 open reading frame 89)
- NPC2 (NPC intracellular cholesterol transporter 2)
- TMEM35B (transmembrane protein 35B)
